Organism: Pseudomonas aeruginosa PAO1
Source: Gene Ontology annotations
Aspect: cellular component
Evidence codes: IEA electronic annotation

Genes annotated directly (1):
- pvdR (pyoverdine biosynthesis protein PvdR): part of, IEA

GO term: macrolide transmembrane transporter complex
A bacterial transmembrane transporter complex that spans the entire cell membrane system and possesses ATP-dependent xenobiotic transport activity pumping drugs (typically antibiotics) and other toxins directly from the cytosol out of the bacterial cell. Typically, it is trimeric consisting of a inner membrane ATPase (IMP), a periplasmic membrane fusion protein (MFP) and an outer membrane factor (OMF). In E. coli, macrolide transporter complexes may consists of MacB (IMP), MacA (MFP) and TolC (OMF) or AcrB (IMP), AcrA (MFP) and TolC (OMF). Trimeric TolC is a common OMF found in many macrolide transporter complexes.
Identifier: GO:1990195
Parent terms: is a transmembrane transporter complex
